Organism: Homo sapiens
Source: ChEA3 tissue library, prostate
Content: genes co-expressed with the factor in samples of this tissue

Co-expressed genes (300):
SBNO2, NFKB2, PI4KAP2, FOSL2, ARHGEF1, GAK, KMT2B, AP5Z1, SRF, JUND, LDLR, AKAP17A, DTX2, BCL3, REXO1, MICAL3, TNRC18, RUSC2, LIF, JUNB, COL18A1, CIC, RELB, MYO9B, ZDHHC8,
CYTH1, PHF1, CAPN15, GIGYF1, RTEL1-TNFRSF6B, SLC12A4, POFUT2, CSRNP1, EGLN2, CEBPB, LENG8, MED15, HDAC7, KMT5C, KIFC3, BCAR1, ZSWIM4, ARFGAP1, FHIP2B, NTN1, GNL1, MIDN, DMWD, MAPK8IP3, GADD45B,
TYK2, GTPBP1, TAF1C, PML, SAMD4B, ULK1, RARA, FZR1, FMNL1, SYNPO, LMNA, AMOTL2, CUEDC1, ASXL1, HELZ2, DMPK, BICRA, LEMD2, TEAD3, DGKD, ABCC10, SNRNP70, SORBS3, SYMPK, OGFR,
FAM193B, TRIP10, CEP170B, SEMA4C, TPCN1, PPP1R12C, CCDC9, CH507-42P11.8, NUMBL, UBALD1, CYTH2, SOCS3, LAMA5, LZTR1, EXD3, NPLOC4, TLNRD1, ZMIZ2, MYH9, PGS1, TUBGCP6, RP11-958N24.1, TEP1, PLEKHM1P1, FGFR1,
FLNA, GLI4, TJAP1, ARID5A, MAP3K10, LRCH4, NLGN2, RHBDF2, TLE2, CASKIN2, HGS, CEBPD, MAP3K14, DENND3, ICOSLG, IL4R, RAPGEF1, PDXK, GFPT2, SGSM2, PIM3, DAPK3, IRS1, DOCK6, PKD1P1,
ICAM1, ERF, TCIRG1, PLXNB2, CYBC1, ZC3H7B, FBRS, AGAP3, RHBDF1, TLN1, SLC35H1, KLF2, CSNK1D, MED25, HIC2, CDK10, TEPSIN, BCL9L, ABHD17A, SGSH, PPP2R3B, DNM2, PIP5K1C, PKD1P6, INF2,
EHBP1L1, A4GALT, CCN1, ZBTB4, TGM2, MZF1, MEF2D, MAN2C1, KLHDC4, ABL1, KLHL29, EML3, MFSD12, PPP1R15A, RELA, RP11-274B21.3, ZNF276, TNIP1, METRNL, APBA3, NCOR2, TMEM259, ARHGAP27, CSNK1E, PRKD2,
IRF3, TSC22D2, PPP1R37, SMG9, TMEM86B, ABR, ZFP36, PITPNM2, ATG2A, SH2B1, FLNC, SDHAP2, SAMD4A, MAP2K7, SBF1, PER1, AKNA, SNX33, KLC1, GPC1, FCHSD1, TNFAIP2, TSC22D4, CDC42EP1, SPEG,
ANKRD9, PLEKHG2, TAPBP, RP11-192H23.4, MAFG, CAMTA2, PRKRIP1, PDLIM7, TMPRSS9, WHRN, MINK1, NCKAP5L, FOXP4, SH3TC1, IER2, PBX2, AKT2, SHB, SEMA4B, PDE4A, ITPRIP, TNK2, ARAP1, NIBAN2, SETD1A,
PRX, TFE3, FAM131A, NECTIN2, IGHMBP2, PKD1, SPPL2B, ZNF219, CUL9, CICP14, HDAC5, ARHGAP45, PIEZO1, JUN, DDX39B, ZNF335, CCDC188, ARHGEF17, HLA-E, HLA-C, SPNS2, PPARD, PPP6R2, ELL, SIN3B,
PLIN4, PHLDB3, JPH2, CMIP, ZNF316, RANBP3, MYO15B, LATS2, STAT6, RP11-5A19.5, KDM2A, MLLT6, ANAPC2, NKX2-8, RAB43, NR4A1, TYMP, MEGF8, MICALL2, DOT1L, HIC1, FLYWCH1, NDEL1, PIM1, TRAPPC12,
SIRT7, MIER2, BHLHE40, CRAMP1, SYDE1, SLC8B1, TNS3, MAU2, ENGASE, CLASRP, CCDC97, CACTIN, PLEKHO2, PSORS1C2, SH2D3A, ZNF444, DPP9, ZYX, DTX2P1, PLEC, LTBP4, TTYH3, LTBP3, FKRP, ZNF496

Transcription factor: MAFK (MAF bZIP transcription factor K)
